AT5G23930 binding targets
Arabidopsis thaliana, Plant Cistrome DAP-seq (O'Malley et al. 2016)

Family: mTERF
Product: Mitochondrial transcription termination factor family protein
GEO sample: GSM1925812
Assay: DAP-seq on native, methylated leaf genomic DNA
Peaks: 5551
Target rule: peak summit from 1,000 bp upstream to 200 bp downstream of the gene start

Genes with a peak near their start (2059):
2-Cys Prx B, AACT1, AAE14, AAE5, AAE7, AAP3, ABCA1, ABCB20, ABCB29, ABCC10, ABCC14, ABCG12, ABCG31, ABCG32, ABCI11, ABI5, ABO5, ACA11, ACI1, ACLA-3, ACR11, ACYB-2, ADF11, ADK1, ADR1-L2,
ADT6, AFH14, AGL30, AGL43, AGL93, AGO2, AGO3, AGO5, AGP13, AGP16, AGP20, AGP21, AGP23, AHG2, AK-LYS1, AKINBETA1, AKN2, AKR2, AKR4C11, ALG3, ALKBH2, ALN, ALS3, AMP1, AMT1;1,
AMT1;3, AMT1;4, AN, ANT1, AOX1A, APC1, APE1, APG10, APK2A, APPR6, APS1, APTX, AR401, ARI8, ARIA, ARP6, ARP7, ARR6, ASA1, ASA2, ASB1, ASG3, ASHR2, ASN3, AT-HF,
AT-IE, AT1G01453, AT1G01760, AT1G01870, AT1G01910, AT1G01920, AT1G01930, AT1G01940, AT1G01970, AT1G02060, AT1G02070, AT1G02074, AT1G02180, AT1G02190, AT1G02370, AT1G02410, AT1G02710, AT1G02960, AT1G02965, AT1G03106, AT1G03150, AT1G03280, AT1G03540, AT1G03740, AT1G04090,
AT1G04140, AT1G04445, AT1G04770, AT1G04778, AT1G04810, AT1G04930, AT1G04945, AT1G05080, AT1G05136, AT1G06002, AT1G06380, AT1G06475, AT1G06720, AT1G06730, AT1G06840, AT1G06880, AT1G06925, AT1G06960, AT1G07500, AT1G07820, AT1G08165, AT1G08210, AT1G08270, AT1G08280, AT1G08390,
AT1G08800, AT1G09160, AT1G09730, AT1G09900, AT1G10310, AT1G10770, AT1G10980, AT1G11220, AT1G11540, AT1G11630, AT1G11640, AT1G11930, AT1G12030, AT1G12064, AT1G12150, AT1G12160, AT1G12170, AT1G12180, AT1G12500, AT1G12630, AT1G12800, AT1G13350, AT1G13380, AT1G13610, AT1G13820,
AT1G13910, AT1G14205, AT1G14225, AT1G14686, AT1G14780, AT1G14810, AT1G14930, AT1G15125, AT1G15140, AT1G15150, AT1G15160, AT1G15165, AT1G15170, AT1G15175, AT1G15230, AT1G15240, AT1G15530, AT1G15540, AT1G15810, AT1G15825, AT1G15900, AT1G16220, AT1G16870, AT1G17090, AT1G17850,
AT1G17860, AT1G18270, AT1G18280, AT1G18680, AT1G19210, AT1G19230, AT1G19240, AT1G19490, AT1G19680, AT1G19960, AT1G20100, AT1G20290, AT1G20300, AT1G20480, AT1G20910, AT1G21070, AT1G21160, AT1G21326, AT1G21327, AT1G21520, AT1G23037, AT1G23390, AT1G24040, AT1G24050, AT1G24290,
AT1G24350, AT1G24580, AT1G25275, AT1G26100, AT1G27008, AT1G27050, AT1G27060, AT1G27090, AT1G27135, AT1G27590, AT1G27700, AT1G27750, AT1G27880, AT1G28140, AT1G29290, AT1G29680, AT1G29760, AT1G30130, AT1G30730, AT1G30800, AT1G31410, AT1G31835, AT1G31840, AT1G31870, AT1G32290,
AT1G32420, AT1G32650, AT1G32660, AT1G33090, AT1G33100, AT1G33110, AT1G33250, AT1G33290, AT1G33330, AT1G33415, AT1G33840, AT1G34040, AT1G34150, AT1G34315, AT1G34630, AT1G35420, AT1G35880, AT1G36150, AT1G44224, AT1G44770, AT1G44780, AT1G44960, AT1G47271, AT1G47310, AT1G47497,
AT1G47655, AT1G47900, AT1G48200, AT1G48210, AT1G48450, AT1G48570, AT1G48580, AT1G48750, AT1G48870, AT1G49170, AT1G49500, AT1G49650, AT1G49790, AT1G49870, AT1G50510, AT1G50780, AT1G50980, AT1G51370, AT1G51550, AT1G51580, AT1G52220, AT1G52320, AT1G52325, AT1G52750, AT1G53325,
AT1G53330, AT1G53633, AT1G53640, AT1G53780, AT1G53785, AT1G54930, AT1G55040, AT1G55140, AT1G55152, AT1G55205, AT1G55880, AT1G55890, AT1G55950, AT1G56060, AT1G56130, AT1G56180, AT1G56540, AT1G60230, AT1G60505, AT1G61353, AT1G61770, AT1G62422, AT1G62490, AT1G62790, AT1G62970,
AT1G62978, AT1G63980, AT1G64140, AT1G64142, AT1G64618, AT1G64620, AT1G64680, AT1G65020, AT1G65030, AT1G65070, AT1G65080, AT1G65230, AT1G65950, AT1G66420, AT1G66430, AT1G66620, AT1G66780, AT1G66900, AT1G67430, AT1G67470, AT1G68238, AT1G68500, AT1G68945, AT1G69070, AT1G69485,
AT1G69587, AT1G70220, AT1G70650, AT1G70750, AT1G71020, AT1G71140, AT1G71180, AT1G71280, AT1G71290, AT1G71370, AT1G71850, AT1G72110, AT1G72120, AT1G72340, AT1G72500, AT1G72530, AT1G72740, AT1G73050, AT1G73110, AT1G73320, AT1G73550, AT1G73560, AT1G73570, AT1G73750, AT1G73820,
AT1G73875, AT1G73940, AT1G74240, AT1G74410, AT1G74453, AT1G74456, AT1G74730, AT1G74780, AT1G74929, AT1G75000, AT1G75200, AT1G75210, AT1G75260, AT1G75335, AT1G76020, AT1G76510, AT1G76590, AT1G76740, AT1G76840, AT1G76880, AT1G76965, AT1G77370, AT1G77480, AT1G77530, AT1G77540,
AT1G77550, AT1G77570, AT1G78040, AT1G78265, AT1G78280, AT1G78400, AT1G78760, AT1G78910, AT1G78990, AT1G78995, AT1G79520, AT1G79540, AT1G79780, AT1G79870, AT1G79915, AT1G80060, AT1G80170, AT1G80230, AT1G80325, AT1G80470, AT1G80720, AT1G80750, AT1G80831, AT1G80865, AT2G01023,
AT2G01080, AT2G01480, AT2G01920, AT2G02061, AT2G02370, AT2G04090, AT2G04390, AT2G06000, AT2G06667, AT2G08986, AT2G10340, AT2G11005, AT2G13422, AT2G13440, AT2G14860, AT2G15440, AT2G15580, AT2G15610, AT2G15630, AT2G15980, AT2G16190, AT2G16510, AT2G16710, AT2G17020, AT2G17030,
AT2G17350, AT2G17360, AT2G17670, AT2G18200, AT2G18750, AT2G19180, AT2G19572, AT2G19630, AT2G19680, AT2G20330, AT2G20360, AT2G20635, AT2G20784, AT2G20920, AT2G21120, AT2G21190, AT2G21550, AT2G21690, AT2G21700, AT2G21780, AT2G21960, AT2G22201, AT2G22360, AT2G22530, AT2G22600,
AT2G23070, AT2G23100, AT2G23110, AT2G23118, AT2G23120, AT2G23348, AT2G23390, AT2G23540, AT2G23672, AT2G23940, AT2G24060, AT2G24395, AT2G24400, AT2G24410, AT2G25200, AT2G25320, AT2G25570, AT2G25740, AT2G25760, AT2G25800, AT2G25964, AT2G26790, AT2G27290, AT2G27570, AT2G28460,
AT2G28480, AT2G28600, AT2G28990, AT2G29590, AT2G29770, AT2G29800, AT2G29810, AT2G30000, AT2G30300, AT2G30550, AT2G30560, AT2G30985, AT2G31018, AT2G31090, AT2G31410, AT2G31920, AT2G32000, AT2G32170, AT2G32220, AT2G32415, AT2G32600, AT2G32630, AT2G33550, AT2G33845, AT2G33847,
AT2G34360, AT2G34530, AT2G34580, AT2G34585, AT2G34970, AT2G35040, AT2G35050, AT2G35075, AT2G35450, AT2G35460, AT2G35540, AT2G35580, AT2G35605, AT2G35880, AT2G35900, AT2G35920, AT2G35945, AT2G36090, AT2G36130, AT2G36200, AT2G36260, AT2G36320, AT2G36430, AT2G36670, AT2G37310,
AT2G37320, AT2G37555, AT2G37870, AT2G37980, AT2G38330, AT2G39020, AT2G39415, AT2G39520, AT2G39630, AT2G40760, AT2G40765, AT2G41040, AT2G41120, AT2G41130, AT2G41225, AT2G41705, AT2G41760, AT2G41920, AT2G42020, AT2G42230, AT2G42240, AT2G42480, AT2G42485, AT2G42550, AT2G42650,
AT2G42720, AT2G42770, AT2G42780, AT2G43090, AT2G43140, AT2G43260, AT2G43460, AT2G43550, AT2G43760, AT2G43780, AT2G44040, AT2G44060, AT2G44255, AT2G44420, AT2G44510, AT2G44525, AT2G44630, AT2G44640, AT2G44730, AT2G44735, AT2G44860, AT2G44870, AT2G45161, AT2G45315, AT2G45460,
AT2G45520, AT2G45530, AT2G45590, AT2G45920, AT2G46200, AT2G46290, AT2G46308, AT2G46490, AT2G46900, AT2G46915, AT2G46930, AT2G47340, AT2G47380, AT2G47530, AT2G47780, AT2G47830, AT2G47844, AT2G47850, AT2G47870, AT2G47960, AT2G48000, AT2G48080, AT2G48130, AT3G01060, AT3G01085,
AT3G01360, AT3G01380, AT3G01520, AT3G01620, AT3G01630, AT3G01705, AT3G01720, AT3G01790, AT3G01820, AT3G01830, AT3G01920, AT3G01960, AT3G02065, AT3G02080, AT3G02190, AT3G02200, AT3G02390, AT3G02420, AT3G02430, AT3G02645, AT3G02700, AT3G02710, AT3G02740, AT3G02760, AT3G02790,
AT3G02930, AT3G03150, AT3G03160, AT3G03180, AT3G03270, AT3G03290, AT3G03456, AT3G03460, AT3G03920, AT3G04210, AT3G04490, AT3G04500, AT3G04525, AT3G04650, AT3G04721, AT3G04854, AT3G04890, AT3G05250, AT3G05570, AT3G05620, AT3G05937, AT3G05990, AT3G06142, AT3G06390, AT3G06470,
AT3G06545, AT3G06630, AT3G06890, AT3G06962, AT3G07115, AT3G07120, AT3G07200, AT3G07440, AT3G07910, AT3G08530, AT3G08630, AT3G08640, AT3G09060, AT3G09410, AT3G09430, AT3G09550, AT3G09570, AT3G09580, AT3G09585, AT3G09590, AT3G09630, AT3G09980, AT3G10060, AT3G10300, AT3G10405,
AT3G10526, AT3G10680, AT3G10986, AT3G11150, AT3G11560, AT3G11591, AT3G11760, AT3G11950, AT3G11960, AT3G12260, AT3G12345, AT3G12370, AT3G12502, AT3G13030, AT3G13223, AT3G13224, AT3G13225, AT3G13275, AT3G13277, AT3G13280, AT3G13500, AT3G13780, AT3G13800, AT3G14120, AT3G14480,
AT3G14740, AT3G14750, AT3G14760, AT3G15055, AT3G15200, AT3G15251, AT3G15290, AT3G15357, AT3G15780, AT3G16300, AT3G16710, AT3G16750, AT3G16851, AT3G16990, AT3G17152, AT3G17530, AT3G17720, AT3G17890, AT3G18230, AT3G18310, AT3G18362, AT3G19440, AT3G19508, AT3G19630, AT3G21215,
AT3G21755, AT3G22410, AT3G22980, AT3G23460, AT3G23600, AT3G23940, AT3G24040, AT3G24080, AT3G24110, AT3G24570, AT3G24580, AT3G24710, AT3G25580, AT3G25805, AT3G26130, AT3G26539, AT3G26580, AT3G26610, AT3G26700, AT3G26720, AT3G26770, AT3G27330, AT3G27340, AT3G27416, AT3G27420,
AT3G27809, AT3G28200, AT3G28260, AT3G28330, AT3G28950, AT3G29300, AT3G29305, AT3G29310, AT3G29330, AT3G29644, AT3G30370, AT3G41761, AT3G42660, AT3G43250, AT3G43583, AT3G44140, AT3G44400, AT3G44428, AT3G44950, AT3G45110, AT3G45310, AT3G45443, AT3G45490, AT3G45638, AT3G45740,
AT3G45770, AT3G45880, AT3G45965, AT3G46600, AT3G47070, AT3G47830, AT3G48425, AT3G48490, AT3G48600, AT3G48800, AT3G48810, AT3G49060, AT3G49190, AT3G49490, AT3G49560, AT3G49830, AT3G50030, AT3G50140, AT3G50270, AT3G50685, AT3G50790, AT3G50895, AT3G51010, AT3G51450, AT3G51720,
AT3G51870, AT3G52105, AT3G52130, AT3G52390, AT3G52440, AT3G52470, AT3G52610, AT3G52765, AT3G52860, AT3G52960, AT3G53140, AT3G53580, AT3G53970, AT3G54100, AT3G54510, AT3G55580, AT3G55680, AT3G55690, AT3G55780, AT3G56120, AT3G56750, AT3G56770, AT3G56780, AT3G56870, AT3G57310,
AT3G57460, AT3G57480, AT3G57570, AT3G57700, AT3G58020, AT3G58110, AT3G58140, AT3G58440, AT3G58450, AT3G58470, AT3G58480, AT3G58600, AT3G58610, AT3G58660, AT3G58760, AT3G58795, AT3G58980, AT3G59068, AT3G59300, AT3G59890, AT3G60200, AT3G60260, AT3G60270, AT3G60410, AT3G60770,
AT3G60780, AT3G60897, AT3G60980, AT3G61010, AT3G61240, AT3G61290, AT3G61420, AT3G61560, AT3G61680, AT3G61790, AT3G62000, AT3G62160, AT3G62200, AT3G62310, AT3G62360, AT3G62370, AT3G62528, AT3G62530, AT3G62710, AT3G63020, AT3G63400, AT3G63480, AT4G00030, AT4G00040, AT4G00085,
AT4G00585, AT4G00590, AT4G00893, AT4G00895, AT4G01040, AT4G01240, AT4G01328, AT4G01593, AT4G01995, AT4G02040, AT4G02200, AT4G02370, AT4G02725, AT4G02760, AT4G02820, AT4G02940, AT4G03100, AT4G03610, AT4G04925, AT4G06599, AT4G07950, AT4G08460, AT4G08580, AT4G09160, AT4G09649,
AT4G09690, AT4G10740, AT4G10750, AT4G10790, AT4G10800, AT4G10940, AT4G11270, AT4G11790, AT4G11870, AT4G13010, AT4G13500, AT4G13720, AT4G13730, AT4G14100, AT4G14170, AT4G14226, AT4G14820, AT4G15030, AT4G15260, AT4G15750, AT4G15885, AT4G15890, AT4G16215, AT4G16260, AT4G16490,
AT4G16748, AT4G16900, AT4G16915, AT4G17245, AT4G17760, AT4G18250, AT4G18300, AT4G19150, AT4G19390, AT4G19400, AT4G19440, AT4G19940, AT4G19970, AT4G20030, AT4G20080, AT4G20760, AT4G21660, AT4G21820, AT4G22240, AT4G22290, AT4G22350, AT4G23500, AT4G23540, AT4G23840, AT4G24070,
AT4G24175, AT4G24880, AT4G25070, AT4G25386, AT4G25410, AT4G25580, AT4G25710, AT4G25719, AT4G25890, AT4G25900, AT4G26385, AT4G26390, AT4G26480, AT4G26600, AT4G26670, AT4G26860, AT4G26870, AT4G26950, AT4G26990, AT4G27530, AT4G27885, AT4G27890, AT4G27980, AT4G28020, AT4G28200,
AT4G28564, AT4G28990, AT4G29310, AT4G29700, AT4G30097, AT4G30100, AT4G30750, AT4G30760, AT4G30780, AT4G31010, AT4G31075, AT4G31080, AT4G31340, AT4G31810, AT4G31830, AT4G32250, AT4G32510, AT4G33060, AT4G33355, AT4G33560, AT4G33720, AT4G33730, AT4G33910, AT4G33930, AT4G33940,
AT4G34265, AT4G34360, AT4G34540, AT4G35320, AT4G35335, AT4G35725, AT4G35730, AT4G35910, AT4G36580, AT4G36680, AT4G37380, AT4G37895, AT4G38030, AT4G38040, AT4G38090, AT4G38092, AT4G38120, AT4G38140, AT4G38225, AT4G38552, AT4G38560, AT4G38670, AT4G38780, AT4G38781, AT4G38790,
AT4G38932, AT4G39240, AT4G39570, AT4G39590, AT4G39753, AT4G39930, AT4G39986, AT5G01175, AT5G01670, AT5G01880, AT5G01881, AT5G01910, AT5G02090, AT5G02220, AT5G02640, AT5G02815, AT5G02870, AT5G02960, AT5G03030, AT5G03380, AT5G03560, AT5G03660, AT5G04000, AT5G04160, AT5G04420,
AT5G04710, AT5G04810, AT5G04885, AT5G04970, AT5G05240, AT5G05330, AT5G05370, AT5G05420, AT5G05550, AT5G06110, AT5G06120, AT5G06180, AT5G06210, AT5G06280, AT5G06810, AT5G07135, AT5G07140, AT5G07340, AT5G07570, AT5G07650, AT5G07760, AT5G08050, AT5G08055, AT5G08650, AT5G08660,
AT5G08770, AT5G08780, AT5G09380, AT5G09390, AT5G09540, AT5G09560, AT5G09655, AT5G10130, AT5G10920, AT5G11230, AT5G11850, AT5G11880, AT5G12010, AT5G12280, AT5G12320, AT5G12470, AT5G13340, AT5G13350, AT5G13470, AT5G14230, AT5G14440, AT5G14450, AT5G14720, AT5G14850, AT5G14860,
AT5G14970, AT5G14990, AT5G16230, AT5G16235, AT5G16280, AT5G16285, AT5G16286, AT5G16340, AT5G16375, AT5G16410, AT5G16420, AT5G16460, AT5G16470, AT5G16860, AT5G17070, AT5G17560, AT5G17630, AT5G18180, AT5G18210, AT5G18255, AT5G18525, AT5G19025, AT5G19050, AT5G19300, AT5G19350,
AT5G19370, AT5G19570, AT5G19890, AT5G19900, AT5G19960, AT5G20370, AT5G20430, AT5G20660, AT5G20670, AT5G20790, AT5G20890, AT5G21020, AT5G21060, AT5G21100, AT5G21105, AT5G21960, AT5G21970, AT5G22120, AT5G22150, AT5G22190, AT5G22355, AT5G22870, AT5G23250, AT5G24000, AT5G24480,
AT5G24490, AT5G24500, AT5G24570, AT5G24593, AT5G24690, AT5G25070, AT5G25080, AT5G25240, AT5G25330, AT5G25600, AT5G25754, AT5G25800, AT5G26180, AT5G26330, AT5G26630, AT5G26840, AT5G27370, AT5G27390, AT5G27400, AT5G27410, AT5G27510, AT5G27860, AT5G27970, AT5G27980, AT5G27990,
AT5G28040, AT5G32440, AT5G37050, AT5G38500, AT5G38670, AT5G38810, AT5G38820, AT5G38990, AT5G39020, AT5G40500, AT5G40645, AT5G40660, AT5G40670, AT5G40847, AT5G41530, AT5G41580, AT5G41750, AT5G41760, AT5G41940, AT5G42092, AT5G42420, AT5G42570, AT5G42635, AT5G42765, AT5G42770,
AT5G43245, AT5G43420, AT5G43960, AT5G44310, AT5G44450, AT5G44540, AT5G44550, AT5G45200, AT5G45700, AT5G45740, AT5G45745, AT5G47030, AT5G47090, AT5G47660, AT5G47690, AT5G48590, AT5G48710, AT5G49138, AT5G49555, AT5G49840, AT5G50460, AT5G50780, AT5G50830, AT5G50840, AT5G51110,
AT5G51440, AT5G51490, AT5G51510, AT5G51980, AT5G52070, AT5G52160, AT5G52380, AT5G52430, AT5G52720, AT5G52950, AT5G52960, AT5G53010, AT5G53260, AT5G53440, AT5G53750, AT5G53820, AT5G53895, AT5G54090, AT5G54100, AT5G54540, AT5G54550, AT5G54940, AT5G54970, AT5G55040, AT5G55060,
AT5G55210, AT5G55220, AT5G55460, AT5G55505, AT5G55508, AT5G55580, AT5G55600, AT5G55610, AT5G55720, AT5G56050, AT5G56140, AT5G56369, AT5G56670, AT5G57200, AT5G57890, AT5G58480, AT5G58490, AT5G59770, AT5G59830, AT5G59970, AT5G60030, AT5G60460, AT5G60548, AT5G60820, AT5G60840,
AT5G60963, AT5G60964, AT5G61180, AT5G61190, AT5G61340, AT5G61412, AT5G61490, AT5G61865, AT5G62080, AT5G62200, AT5G62370, AT5G62650, AT5G62930, AT5G63000, AT5G63010, AT5G63520, AT5G63690, AT5G64090, AT5G64320, AT5G64640, AT5G65180, AT5G65220, AT5G65340, AT5G65445, AT5G65550,
AT5G65615, AT5G65660, AT5G65990, AT5G66080, AT5G66090, AT5G66390, AT5G66590, AT5G66860, AT5G67010, AT5G67020, AT5G67090, AT5G67170, AT5G67220, AT5G67290, AT5G67411, ATARD2, AtCaN2, ATCHX8, ATERDJ3A, ATGSTF13, ATH9, ATKDSA2, ATL63, ATPD, ATRER1C1,
ATRPAC42, ATS, AtS40-3, ATSTE14B, ATZW10, AUG7, B73, BBX16, BBX21, BEH4, BET10, BGLU3, BGLU43, BGLU46, BIO1, BON2, BPS2, BRXL1, BSK1, BSK11, BSK4, BT1, BXL1, bZIP16, CalS7,
CARAB-AK-LYS, CARB, CaS, CAT5, CBL3, CBSX4, CCR2, CCS, CDC48C, CDKC2, CEJ1, CER7, CFIM-25, CFM2, CHI, CHR42, CHR8, CIB1, CINV1, CIPK18, CIPK7, CKA3, CKB1, CKX3, CKX7,
CLC-E, CLH1, CLPB3, CLPP6, CLV1, CMT2, CNGC18, CNI1, COL2, COL5, COP13, COR15A, COS1, CPD, CPNIFS, cPT4, CRD1, CRR21, CRT3, CSD2, CSLB01, CSLE1, CSN5A, CSP3, CSP41A,
CSR1, CTF18, CXIP4, CYCA3;2, CYCP2;1, CYP38, CYP705A25, CYP71A26, CYP71A28, CYP71B21, CYP71B36, CYP76C1, CYP81F3, CYP89A2, CYP97B3, CYP98A3, CYSB, DAU2, DAZ1, DDB2, DEAR2, DEG14, DEG15, DER2.1, DGK7,
DHNAT2, DHS1, DI21, DL1E, DOF4.7, DPD1, DRS1, DRT102, E12A11, E2F3, ECR1, ECT11, EDA4, EDA6, EDA9, EIF2, EIF4B1, ELF7, ELF9, ELM1, ELO3, ELP2, emb1473, EMB1789, emb1796,
EMB1923, EMB2219, EMB2369, EMB2421, EMB2730, emb2734, EMB2771, EMB2788, EMB3126, EMB3143, EMB93, EMF2, ENGase85B, ENO1, ENODL15, ENODL16, ENODL17, ENODL18, ENODL19, ENODL2, ENODL7, EPS1, ERF11, ERF12, ERF71,
ERF9, EXL2, EXL4, EXO70B2, EXO70F1, EXO70H6, EXO84B, EXPA13, EXPA9, EXPB1, EXPB2, EYE, FAD5, FAS2, FBA4, FC1, FD1, FDM1, FEI1, FES1, Fes1C, FHIT, FHY1, FIP1, FIS1B,
FKBP15-2, FLA2, FLU, FMO GS-OX4, FMO1, FOLT1, FRA1, FRI, FRO3, FRS2, FTRA1, ftsh10, FTSH11, FtsHi1, FZF, G6PD2, GA3OX4, GAD2, GAF1, GAMMA-TIP, GAMT2, GAUT3, GCH, GCL2, GDI,
GDPD5, GDU5, GEK1, GEM, GG1, GGPS4, GIF3, GIK, GILP, GIP1, GlcNAc1pUT1, GLDH, GLT1, GMII, GPAT7, GPP1, GRIK2, GRP20, GS1, GSL1, GSTF10, GSTU13, GulLO1, GulLO4, GulLO5,
HA5, HAG1, HAI2, HAP6, HB26, HBP1, HBP5, HCF106, HD1, HDA08, HDG12, HDR, HIT1, HIT3, HK5, HKL1, HKL3, HLS1, HMA5, HP6, HPL1, HRD, HSF1, HSFA1E, HSFB3,
HSFB4, HSK, HSP1, HVA22H, HVA22K, HXK2, HY5, IAA20, IAA7, IAGLU, IAR4, ILP1, IMD1, IMD2, IMD3, IMPL1, IMS1, INDH, IPP2, IQD30, IRX14-L, ISPF, JAZ6, JAZ8, KAT3,
KDTA, KEA1, KRP2, KT5, LACS6, LAP6, LARP1b, LBD11, LBD22, LBD4, LCBK1, LCBK2, LEW3, LFR, LFY, LHB1B1, LHCB4.2, LINC1, LLG1, LOH1, LPA3, LPA66, LPPbeta, LRX3, LSF1,
LSP1, LST8-1, LSU1, LSU2, LSU3, LTPG1, LUL2, LUL3, LUL4, MAD2, MAK10, MAML-4, MAP2A, MAPKKK17, MAPKKK18, MAPR3, MBAC1, MBD4, MBF1C, MED22B, MED6, MEE32, MEE48, MEF19, MEF8,
MES5, MGT4, MGT7, MIF3, MIR777, MIR848, MKK5, MKP2, MLO13, MLO7, MORF1, MPK3, MPK6, MPL1, MRPL11, MS3, MS5, MSH7, MSL6, MSRA5, MTO2, MVD1, MYB119, MYB120, MYB25,
MYB97, MYBC1, MYC3, NAC004, NAC015, NAC050, NAC070, NAC089, NADP-ME4, NAF1, NAGK, NAGS2, NAM, NAP12, NAP7, NATA1, NBP35, NCED3, NCED4, NDL1, NET3C, NF-YA3, NF-YA6, NF-YC4, NF-YC7,
NFD6, NFU2, NHL25, NHL3, NHX6, NIC2, NOXY38, NPX1, NRAMP1, NRAMP3, NRPC1, NRT1.1, NS1, NSL1, NTM1, NTMC2T5.1, NTRA, NTRB, NTRC, NTT, NUDT18, NUDT2, NUP1, OEP6, OFP12,
OGG1, OLEO2, OLEO4, OMR1, ORG1, ORP1A, OSM34, OTC, OTP43, OVA5, PAB1, PAB2, PABN1, PAC, PAD1, PAD2, PAM68, PAP22, PAP23, PARG2, PC1, PCFS4, PCN, PDC2, pde191,
PDE247, PDE312, PDE320, PDE331, PDF1.2, PDF1.2b, PDF1.2c, PDF1A, PDIL5-1, PDLP7, PDS1, PDV1, PERK14, PEX1, PEX13, PEX19-2, PFC1, PFK2, PGM, PHB3, PHB4, PHOT2, Phox4, PHR1, PHT3;3,
PHYD, PI4K GAMMA 7, PIA1, PIFI, PIN1, PIN6, PIP1A, PIPK11, PLA-I{beta]2, PLA2A, PLDBETA1, PLIM2c, PLL1, PME2, PME3, PME38, PNM1, PP2-A1, PP2-B1, PP2-B10, PP2-B11, PPa3, PPa6, PQL3, PR4,
PRA1.B1, PRA1.B3, PRA1.B6, PRA1.E, PRA1.F1, PRA1.H, PRD1, PREP2, PRF1, PRF3, PRF5, PRMT10, PRMT11, PRMT1A, PRMT3, PRORP2, PRP39, PRR7, PRS3, PS2, PSAD-1, PSAD-2, PSAH-1, PSAH2, PSAO,
PSAT, PSB29, PSBO1, PSBP-2, PSBR, PSBTN, PSKR2, PTP1, PUM13, PUP14, PUR4, PYL13, PYL7, PYRB, QQT1, QWRF6, RABA1c, RABA1g, RABA2c, RABA4B, RABH1c, RAD51C, RAD52-2, RAD54, RALF23,
RAP2.11, RAP2.9, RAPTOR1, RARE1, RBK1, RBL, RBL1, RBL10, RBL14, RBP45A, RDH2, RECA1, RECQ4A, REN1, RFNR1, RH36, RHL41, RIC7, RIE1, RIN4, RKF3, RLK902, RLP16, ROD1, ROS3,
RPA2, RPE, RPL3B, RPS10B, RPSAb, RPT3, RPT4A, RPT6A, RS2Z32, RS31a, RSR4, RSW10, RUS1, SAMBA, SAR1, SARA1A, SAUR21, SAUR27, SAUR28, SCC3, SCO2, SD3, SDH2-1, SDH2-2, SDH4,
SDN2, SDP6, SEC5B, SEF, SEH1H, SGR9, SHH2, SHOT1, SHW1, SIB2, SIEL, SIGF, SIP2, SIR, SIRANBP, SK13, SK20, SKdZeta, SKIP, SKIP6, SKOR, sks5, SLAH2, SLP1, SmD3,
SMT1, SNOR37-2, SNRK2.1, SNRK2.4, SOS5, SOX, SP1L4, SPL2, SPP, SPPL5, SQE2, SR34b, SRO2, SRS2, STE1, STL2P, STN8, STT3A, STY8, SUC1, SUC5, SULTR3;1, SUS2, SUVH6, SUVR4,
SYN1, SYNC1, SYNC3, SYP42, TAF12, TAF15b, TAFII21, TAPX, TAT3, TBL27, TBL32, TBL37, TBL45, TCP8, TEL2, TERT, TET12, TEX1, TH1, Tic20-I, Tic20-II, Tic20-V, TIL1, TIM44-1, TIM9,
TIP, TIP2, TIP3;1, TLP11, TLP2, TLP8, TMM, TMN1, TMN7, TOC159, TOM22-I, TOM22-V, TOM40, TOM5, TOM7-2, TOP1BETA, TPLATE, TPS11, TRM10, TRM25, TRM82, TRX-M4, TRXF1, TT5, U11/U12-31K,
U2A', U49.1, U6-26, UBC28, UBC32, UBP17, UBP7, UCC2, UCC3, UCP3, UDG4, UGE2, UGP1, UGT71C3, UGT72B3, UGT85A4, UGT85A5, UGT85A7, UNE10, UNE11, UNE18, UPL1, VAB1, VAMP714, VAT1,
VHA-A3, VIP3, VIP4, VPS35C, VRN5, WEE1, WIN1, WOX1, WPP2, WRKY24, WRKY38, WRKY45, WRKY7, WTF1, WUS, XCT, XID, XPO1A, XT1, XTH12, XTH24, XTH8, XXT3, XXT4, Y14,
YLMG2, YLS9, ZAT7, ZF3, ZFP10, ZFP8, ZIP2, ZIP3, ZIP6
